histone acetylation (GO:0016573)
Saccharomyces cerevisiae, YeastEnrichr library GO Biological Process 2018

Set type: genes annotated to a Gene Ontology biological process

Genes (44):
TAF9 TAF6 EPL1 TAF14 ESA1 ACS2 ARP4 RTT109 SWC4 YNG1 YNG2 SPT7 SPT8 SGF73 ARD1 NGG1 ASF1 AHC2 TAF5 AHC1 HAT1 SAS3 RVB2 HFI1 HAT2
TRA1 SPT3 ELP4 NAT4 EAF3 SAS2 RVB1 ACS1 ACT1 TAF10 SGF29 NTO1 SPT20 GCN5 HIF1 EAF6 TAF12 EAF7 SPT10
